Liver Female 20-29
Homo sapiens, Enrichr library GTEx Tissues V8 2023

Set type: genes expressed above or below average in a tissue or tissue sample
Resource: https://gtexportal.org/home/

Up-regulated or higher (100):
NAT2 SLC22A7 CFHR2 PIPOX ADH4 ACOX2 GLYAT PROZ KLKB1 RBP4 AHSG KNG1 APOA1 SERPINA11 ASGR2 C8B PGLYRP2 ALB ACAA1 TTC36 HABP2 CYP4A22 ABCG8 AGT CYP3A7
SLC27A5 SERPINC1 DPYS HAAO CFB CCL16 SPP2 GCGR ITIH4 ADH6 GCKR RTP3 LPA ATF5 F12 CYP1A2 A1BG F13B FGF23 ALDH8A1 ITIH1 ACOT12 RDH16 APOA2 CYP4A11
PROC APOC1 CLEC4M SLC10A1 TM4SF5 SERPINA6 SLC38A3 APOC2 SMLR1 SERPIND1 ITIH3 CYP2D6 F2 FGL1 APOC3 APOC4 APOM OIT3 CYP2C9 GLTPD2 FCN2 C8A AKR1D1 TFR2 PLG
ASGR1 ORM1 SERPINA1 KMO CYP3A7-CYP3A51P FMO3 CYP2C8 VTN SHBG GBP7 C8G AMBP F7 EPO NR1I3 DMGDH NPC1L1 CYP2C19 SERPINF2 ABCG5 HMGCS2 AGXT MASP2 A1CF TM4SF4
